Set: hsa-miR-3181
Species: Homo sapiens
Database: Harmonizome dataset TargetScan Predicted Conserved microRNA Targets
Link: http://www.targetscan.org/cgi-bin/targetscan/vert_70/targetscan.cgi?mirg=hsa-miR-3181
Set type: microRNA
Association: target gene-microRNA associations predicted using conserved miRNA seed sequences
Measurement: association by computational motif search

Genes (9):
FCGRT FOXL2 C19orf47 SCRT1 CCM2L PITPNM2 IER2 NFIA SH3PXD2A
